ZNF614 (zinc finger protein 614)
Homo sapiens, ChEA3 tissue library, lung

Content: genes co-expressed with the factor in samples of this tissue

Co-expressed genes (300):
ZNF468, RP11-366M4.11, NFXL1, ZNF28, EXOC5, ZNF717, NIFK, ZNF417, ZNF134, ZNF544, MED6, ZNF761, PNPT1, MRPL3, TDG, DCUN1D5, RP11-345J4.5, ZNF583, HBS1L, ZNF610, ZNF845, GINS3, RPL18AP15, FASTKD2, QRSL1,
UTP6, G2E3, ZNF92, ZNG1F, ZSCAN9, THAP12, RSL1D1, ADSL, CNOT7, DCAF13, TWF1P1, KNSTRN, KNOP1, TEFM, ZNF649, ERI1, ZNF415, C6orf163, ZNF681, PANK1, FAM86C1P, CHEK2P2, PAK1IP1, RBMXP2, DNAJC2,
ZNF525, ARMCX5, CEP250, PPIAL4D, GEMIN2, SEH1L, ZNF880, NUDCD1, EEF1E1, ERCC8, NIF3L1, ABCE1, TAF1A, ANAPC10, TUNAR, ZNF790, RP1-186E20.1, WDR12, DDX18, MRPS22, TRIM60P14, RPL7AP57, NARF, AC016691.2, POLR1B,
ZNF813, TMX1, UBA6, ERVK3-1, TMX2, ZNF776, ZNF239, ZNF256, RARS1, ZNF85, LAP3P2, NGDN, DDX10, PUM3, MISO1, ZNF772, AC010886.2, ZNF702P, PRDM5, AASDH, SDAD1, RP11-313M3.1, ZNF559-ZNF177, GNPNAT1, CEBPZ,
ZNF555, PRMT3, ACTL6A, COA7, SLC30A9, ANAPC1, TPM3P9, PMS2CL, UTP18, PSMG4, SERPINB4, RPF2, AC008427.2, IL40, GGPS1, LCORL, ZNF714, GOLGA6L22, PSMD12, MED17, ZNF551, PPAT, MRPS30, DUSP12, MRPS17,
UMPS, FASTKD3, ZSCAN26, NUP133, EIF2S1, CENPE, CEP97, POLR2D, MTERF3, PLD6, GCSHP5, FARSB, ZNF286A, TAX1BP1, ZBED8L, THOC1, SLC35F2, ZNF140, KNL1, ZNF558, NUDT16L2P, LCMT1, MRPL50, ZNF737, TEX15,
WDR89, NUP37, RPP40, BTF3L4P2, NOL11, ZHX1-C8orf76, RP11-571F15.3, EXOSC2, VIRMA, SHISAL2A, EIF3M, ZNF195, TRMT5, LTV1, ZNF738, UTP23, ZNF805, TMA16, SIKE1, SF3A3, RP11-676M6.1, BTF3L4, MRPL15, KANSL2, MOCS3,
KLHL7, CLCN2, FAM161A, ZNF721, TRMT10C, PIGN, ZNF695, ZNF606, TRMT44, PPIAP29, RAN, RP11-425L10.1, DRAXIN, E2F8, MAD2L1, AC009961.2, ZNF887P, GPN1, NSMCE2, CHAC2, BZW2, CCDC138, RPL23AP77, BCCIP, LRRC40,
NUP160, HTR3B, FAM216A, NAA15, VTA1, RP11-7G12.1, ATPSCKMT, PSTK, ZNF571, METTL5, CYCS, NANP, PIGM, NOL10, MRPS9, TMEM138, RIOK1, C8orf74, NARS1, PINX1, PSMG1, PUS3, TMEM223, BRIP1, ECE2,
RP11-111K18.1, KIF18A, IGSF1, PTRH2, NOP16, PAPOLA, RPS3AP40, KIF15, RP11-713H12.1, SGO2, TRMT6, RBM4B, CTB-1048E9.7, AC007326.1, SUV39H2, RPP30, TMEM192, TBC1D31, MPHOSPH10, NAA30, CSE1L, MCCC2, POLR1F, PPIL1, AC007969.5,
ZNF229, LINC02210, CH17-13I23.3, FIGNL1, CEP57, SAA2-SAA4, ZSCAN12, MCPH1, RFC4, GTPBP10, PPIAP16, AIMP2, GTF2F2, RAE1, ZNF304, C18orf54, NBEAP3, SLIRP, DSCC1, COX7BP1, MED20, MMADHC, NCAPG, NUP88, DDX56,
TEX10, C19orf18, RP11-646D13.1, NOC3L, RPL17P33, TP53RK, CENPQ, ELP4, MRPL19, MDH1, ZNF627, SPHAR, RPL7P12, ZFP42, TAF11, ZNF559, ZFP37, CDKN3, UCHL3, NME1, ZNF480, ZNF585A, LMBR1, DBF4, NKAPD1
